Transcription factor: KLF5 (KLF transcription factor 5)
Species: Homo sapiens
Database: ChEA3 tissue library, cervix
Content: genes co-expressed with the factor in samples of this tissue

Co-expressed genes (300):
PPP6R1, MUC1, S100A16, SF1, POM121C, WASF2, F8A1, CIZ1, AC234582.1, HK2, HMGA1, ASF1B, STXBP2, POM121, NIBAN2, FHL3, RELA, TBC1D2, IRAK1, SLC6A8, SEMA4B, ELF4, SLC38A5, TCF19, GATAD2A,
WIZ, UBE2S, HCG4B, NHSL3, CDCA7L, GNB2, HHLA1, RAC1, SMG7, GRB10, PRPF19, RPL28, CFAP161, ALDOA, PFKP, PATL1, RPS6KA4, BRD4, TRIM29, NTS, ALX1, LRRK1, EEFSEC, PTPRH, CDCP1,
SAMD1, RP11-599J14.2, MYBL2, UBE2Z, PLP2, SYDE1, AL109927.1, PKM, RPS3, KIAA0319, SLC9A2, BCL7B, UBQLN4, ELK1, PLAGL2, SEPTIN9, MFHAS1, C11orf24, FAM120A, MAPKAPK3, TK1, RALY, PI4KB, ZMIZ2, SHKBP1,
GAPDH, COL4A6, HLA-U, TNNT1, ALKBH5, CIDEB, BTBD6, EPAS1, CTD-2135J3.4, CFB, LYPLA2, ITGA5, UBASH3A, RASGEF1C, PIGT, JPT2, R3HDM4, TMEM164, IZUMO4, PANX2, FZD10, APH1A, FTH1, YKT6, STX5,
SLPI, SRMS, FBL, RRM2, MEGF6, SMIM24, ENO2, XK, ZNF395, EGLN3, RP11-432M8.8, PPP1R11, SOWAHC, PRKACA, NCOA6, PTPRF, NCOR2, LRRC59, PLEKHA6, PSMD4P1, ZNF865, SNX33, AHCY, ARFGEF3, AGPAT2,
SPINDOC, HOXC10, APEX2, TUBA4A, GABRP, RP4-669L17.8, PDE2A, EIF4EBP1, SLCO1B3, INTS5, SLC2A1, CCDC110, MAML1, LOXL2, CCAR2, EIF4H, LSM14A, GRK2, PTK6, LASP1, CA9, LAMTOR1, AC002398.9, NDRG1, ZNF784,
ZNF787, SZRD1, MEF2D, POLD2, TNIP1, NR1D1, DUSP7, SLC9A1, ARMCX5, RP11-545J16.1, PRDX5, IL22RA1, PAQR5, CGA, CTD-2318O12.1, EFNA1, RAB8A, TMEM221, GPI, ADSS1, AC004057.1, PRPS2, WDR1, MOCOS, PPP4C,
TFE3, BCL9L, RCOR2, C3, PACS1, PPDPF, RCOR1, TUBB4B, GPRC5A, PPP1R14B, UNG, GYS1, RPS28P7, PRRC2A, CHAMP1, PLCB3, RHPN2, CRTC1, RHOC, MPZL2, SCAF1, RP5-882O7.1, ZIC3, UBAP2L, XPO7,
EPS8L3, BCKDHA, MUC13, RP11-927P21.8, CALB1, PSME3, MISP, NUS1P1, CEP170B, CDCA5, SLC41A1, FOXF2, SH3GL1, RHOT1P1, YTHDF1, SBK3, KCTD5, CHRAC1, GIT1, TRIM74, PHC2, CP, IGFBP3, GSPT1, SMS,
PPP2R1A, CHERP, ILRUN, PDAP1, MKNK2, EIF2S2, FLOT2, RHOD, ADCY7, SSTR1, SF3A2, STX1A, DEPDC7, RAB11FIP5, A4GALT, PRKAR1B, ABCG1, CCDC86, TAGLN2, AC005943.2, ZNF672, TPD52L2, MARK2, UPF1, SH2D4A,
LDHA, BTBD2, LY6K, R3HCC1, PPP2R2A, NBPF4, RP11-989E6.13, DTL, NLRP9, XRCC1, TCF3, URM1, SGTA, AKT1, AP001052.1, PLIN3, EDC3, AC006449.1, AC006449.2, SLC35A4, RAVER1, TNFAIP2, SLC39A6, MYO1G, C13orf42,
AAR2, MSN, RP11-415I12.2, PIM1, RPS2P5, NCKAP5, IER3, TEKTIP1, CHTF8, ATXN2L, CS, CTD-2012J19.2, SLC6A10P, ARHGAP1, HOMEZ, CAP2P1, FOXC1, RPL29, STC2, ANKRD33B, PLEKHN1, CCDC97, RP11-565P22.6, ADM, BORCS8-MEF2B
